PD074116
Homo sapiens, Probes & Drugs

Targets (4):
- ACHE (acetylcholinesterase (Yt blood group)): biochemical pActivity 6.17
- BCHE (butyrylcholinesterase): biochemical pActivity 5.51
- SLC6A2 (solute carrier family 6 member 2): biochemical pActivity 5.64
- SLC6A4 (solute carrier family 6 member 4): biochemical pActivity 5.66
